Organism: Homo sapiens
Source: Harmonizome dataset GO Biological Process Annotations 2015
Set type: biological process

Genes (14):
REEP1, RTP2, OXA1L, GET3, GET1, RTP1, COX18, EGFR, BAG6, GET4, UBL4A, GRIN3B, MOAP1, BAX

Gene list: protein insertion into membrane
The process that results in the incorporation of a protein into a biological membrane. Incorporation in this context means having some part or covalently attached group that is inserted into the the hydrophobic region of one or both bilayers. (Gene Ontology, GO_0051205)
Link: http://amigo.geneontology.org/amigo/term/GO:0051205
